Gene list: protein localization to kinetochore (GO:0034501)
Species: Drosophila melanogaster
Database: FlyEnrichr library GO Biological Process GeneRIF
Set type: genes linked to the term through PubMed papers that mention both

Genes (11):
- 192347
- BubR1 (Bub1-related kinase)
- cal1 (chromosome alignment defect 1)
- chb (chromosome bows)
- cid (centromere identifier)
- fzy (fizzy)
- His2Av (Histone H2A variant)
- mad2 (mad2)
- Mps1 (Monopolar spindle 1)
- polo (polo)
- Spc105R (Spc105-related)
